regulation of mRNA cis splicing, via spliceosome
Schizosaccharomyces pombe, Gene Ontology annotations

Any process that modulates the frequency, rate or extent of mRNA cis splicing, via spliceosome.

Identifier: GO:1905744
Synonyms: regulation of nuclear mRNA cis splicing, via spliceosome
Parent terms: is a regulation of mRNA splicing, via spliceosome
Regulates: regulates mRNA cis splicing, via spliceosome
Child terms with annotated genes: positive regulation of mRNA cis splicing, via spliceosome (2)
Aspect: biological process
Evidence codes: IMP mutant phenotype

Genes annotated directly (1):
- rbm10 (RNA-binding protein): involved in, IMP PMID:33468217

Further genes annotated to more specific terms (2):
prp4 saf5
